Organism: Homo sapiens
Source: Rat Genome Database disease ontology annotations
Evidence codes: IAGP association of genotype and phenotype; ISS sequence or structural similarity

Genes annotated directly (1):
- PAPSS2 (3'-phosphoadenosine 5'-phosphosulfate synthase 2): IAGP from ClinVar; IAGP from OMIM; IAGP from ClinVar PMID:22791835; 3 more

Disease: spondyloepimetaphyseal dysplasia, Pakistani type
A spondyloepimetaphyseal dysplasia that is characterized by short stature, short and bowed lower limbs, mild brachydactyly, kyphoscoliosis, abnormal gait, enlarged knee joints, precocious osteoarthropathy, and normal intelligence.
Identifier: DOID:0050812
Synonyms: BCYM4; brachyolmia type 4 with mild epiphyseal and metaphyseal changes; PAPSS2-RELATED CONDITION; SEMD, Pakistani type; spondylodysplasia and premature pubarche; SPONDYLOEPIMETAPHYSEAL DYSPLASIA, PAPSS2 TYPE
Parent terms: is a autosomal recessive disease; is a spondyloepimetaphyseal dysplasia; is a Growth Disorders; is a Precocious Puberty
